# Stc1

Organism: Mus musculus
Source: miEAA, miRTarBase mature

microRNAs (2):
mmu-miR-101b-3p, mmu-miR-5128
